Compound: tolbutamide
Species: Homo sapiens
Database: DSigDB
Evidence: text mining of abstracts

Genes named with it (16):
- HLP (hyperkeratosis lenticularis perstans): PMID 20388821, 24285404, 22335429, 24824320, 20501911, 24383621
- BBS9 (Bardet-Biedl syndrome 9): PMID 22961730, 24463402, 20149568, 23444776, 23138519
- CYGB (cytoglobin): PMID 23811463, 20388821, 24285404, 24373810, 22911336, 23802435
- CYP2C8 (cytochrome P450 family 2 subfamily C member 8): PMID 25014006, 25014006, 24368832, 20117066, 23997806, 21757329
- ALB (albumin): PMID 21827497, 20435530, 21712613, 19596536, 23077106, 21470398
- PPIG (peptidylprolyl isomerase G): PMID 23727057, 24990552, 22564357, 21725985, 19715737, 20378422
- SST (somatostatin): PMID 22129530, 23382449, 22932785, 22526610, 24641508
- GCG (glucagon): PMID 22129530, 23382449, 20977577, 19808893, 22948217, 22932785
- ATP8A2 (ATPase phospholipid transporting 8A2): PMID 23159416, 20600663, 21712366, 20647546, 23593283, 22832156
- CYP2B6 (cytochrome P450 family 2 subfamily B member 6): PMID 23401474, 24990552, 20149568, 24855829, 23444776, 23077106
- SLC25A20 (solute carrier family 25 member 20): PMID 22484351, 22674720, 22260657, 23171706, 19723351, 22495587
- WDTC1 (WD and tetratricopeptide repeats 1): PMID 20647546, 22260657, 22415077, 24315372, 22941026
- KCNJ11 (potassium inwardly rectifying channel subfamily J member 11): PMID 21724863, 22760787, 21692881, 20008464, 23262522, 22414807
- CDT1 (chromatin licensing and DNA replication factor 1): PMID 22335429, 21098040, 21098040, 20658680, 22941026, 22830982
- INS (insulin): PMID 22565215, 22028182, 21947556, 20154101, 21700834, 20013304
- PRDX2 (peroxiredoxin 2): PMID 23628491, 21306750, 19880808, 21098040, 23071106
